Cerebellar degeneration
Homo sapiens, Enrichr library Rare Diseases GeneRIF Gene Lists

Set type: genes associated with a disease
Resource: https://www.ncbi.nlm.nih.gov/gene/about-generif

Genes (280):
ABHD12, ACO2, ACP2, AFG3L2, AGBL4, AGO2, AHI1, AIFM1, AKR1B1, AMPH, ANO10, AP1B1, AP2A1, AP2A2, AP2B1, AP4M1, APOD, APOE, APP, AQP4, ARF5, ARMS2, ATF4, ATM, ATP13A2,
ATP6V1H, ATP7B, ATXN1, ATXN10, ATXN2, ATXN7, BCL2, BEAN1, BECN1, BEST2, BMI1, C9orf72, CA1, CA8, CACNA1A, CACNA2D2, CADM3, CALB1, CALB2, CAMK2A, CAND1, CBR1, CBR3, CD59, CDR1,
CDR1-AS, CDR2, CDR2L, CEP290, CHCHD10, CHRDL1, CLTCL1, CNTN4, CNTNAP1, COL18A1, CSF3R, CSRP1, CST3, CSTB, CTSB, CTSL, CWF19L1, DAB1, DDIT4, DDX10, DECR1, DICER1, DMD, DNAJC5, DNM2,
DROSHA, EEF1A1, EEF2, EGFR, EGLN2, EIF2AK2, EIF2B2, EIF4A2, EMC1, ENO2, ERBB2, ERLIN2, EVPL, EXOSC3, EZR, FBXO41, FBXO7, FGF2, FIG4, FOS, FUS, FXN, GABRA1, GBF1, GFAP,
GLS, GLUD1, GLUD2, GNAI1, GNPTAB, GOT1L1, GPI, GRM1, GRN, GSK3B, GSTM3, H2BC13, H2BC14, HDAC4, HDAC6, HGF, HIP1, HNRNPA3, HNRNPDL, HPRT1, HRH4, HSP90AA1, HSP90AA5P, HSPA12B, HSPA1A,
HSPB1, HTT, IGSF8, IL10RA, IL6, IMMT, INPP5A, INPP5E, INTS6, ITM2B, KCNC3, KCND3, LDHA, LIG3, LPL, MAP1A, MAPK8IP3, MAPT, MAST4, MAZ, MDH1, MFN1, MFSD8, MIR202, MIR671,
MIR7-1, MRE11, MYC, MYH15, NALCN, NAXE, NBN, NCDN, NDP, NDUFS1, NEDD4, NEGR1, NES, NFASC, NOC3L, NOS3, NOX4, NPC1, NPHP1, NPHP3, OPA1, OPTN, PANK2, PCARE, PCM1,
PDE6D, PDYN, PGD, PHGDH, PLA2G6, PLAT, PLEKHG4, PLP1, PNKP, PNPLA6, POC1B, POLG, POLR3A, PPP2R2B, PPP3CA, PPP3CC, PRDX2, PRDX4, PRKACA, PRKCG, PRNP, PRPH, PRRT2, PSAT1, PSEN1,
PTGS1, RAB8A, RAN, RORA, RP1L1, RPGR, RPGRIP1L, S100B, SACS, SCRN1, SCYL1, SDCCAG8, SDHA, SEPTIN2, SERPINF1, SETX, SH3GL1, SIRPB1, SIRT2, SLC19A3, SLC25A13, SLC30A1, SLC3A2, SLC9A6, SNCA,
SNCAIP, SOD1, SOX1, SPAST, SPG11, SPG7, SPTB, SPTBN2, SQSTM1, STIP1, STUB1, STX1A, STX1B, STXBP1, SYN3, SYT1, TANC2, TAOK1, TAOK2, TARDBP, TBK1, TBP, TCFL5, TCP1, TCTN2,
TDRD1, TGM2, TGM6, THG1L, TMEM67, TOE1, TOP1, TPPP, TPT1, TSC2, TTBK2, TTC19, TUBA4A, TUBA4B, TUBB, TUBB1, TUBB2A, TUBB4B, TWNK, UBQLN2, UCHL1, UTP11, VCAN, VCP, VWA3B,
WDR73, WWOX, XRCC1, YWHAB, ZFHX3
